# POLR2AphosphoS5_MEL cell line_mm9_1

Organism: Mus musculus (genes given as human orthologs)
Source: Harmonizome dataset ENCODE Transcription Factor Binding Site Profiles
Set type: transcription factor binding site profile
Association: gene-transcription factor binding site profile associations by binding of transcription factor near transcription start site of gene in cell line
Measurement: transcription factor DNA-binding by ChIP-seq

Genes (2162):
AACS, AAMDC, AARS1, AASDH, AASDHPPT, ABCA1, ABCA2, ABCB10, ABCB4, ABCB6, ABCB8, ABCB9, ABCC10, ABCE1, ABCF1, ABCF2, ABCF3, ABCG1, ABCG4, ABHD1, ABHD11, ABHD12, ABHD13, ABI1, ABRACL,
ABRAXAS1, ACAD8, ACADM, ACADVL, ACAP2, ACAT2, ACBD4, ACBD5, ACBD6, ACBD7, ACD, ACER2, ACER3, ACHE, ACIN1, ACKR5, ACLY, ACO1, ACO2, ACOT13, ACOT2, ACOT7, ACOT8, ACOT9, ACSL1,
ACSL3, ACSL5, ACSS1, ACTB, ACTG1, ACTL7A, ACTMAP, ACTN3, ACTN4, ACTR1A, ACTR2, ACTR3, ACTR6, ACTR8, ACVR1B, ACY3, ACYP2, ADAM10, ADAMTS12, ADAT2, ADAT3, ADCY6, ADD1, ADD3, ADGRD1,
ADGRF2P, ADGRG3, ADH5, ADIPOR1, ADISSP, ADK, ADPGK, ADPRH, ADRA2C, ADRB2, ADSS1, ADSS2, AFF1, AFTPH, AGBL5, AGGF1, AGO3, AGPAT1, AGPAT2, AGPAT4, AGPAT5, AGTR1, AHCTF1, AHCY, AHCYL2,
AHSA1, AHSA2P, AIMP2, AIP, AIRIM, AK2, AKAP1, AKAP10, AKAP7, AKAP8, AKAP8L, AKIP1, AKR1A1, AKT1, AKT1S1, AKT2, ALAD, ALDH16A1, ALDH1L1, ALDH2, ALDH3A2, ALDH4A1, ALDH6A1, ALDH9A1, ALDOA,
ALDOC, ALG11, ALG13, ALG2, ALG3, ALG5, ALG8, ALKBH1, ALKBH5, ALKBH7, ALKBH8, ALOX5AP, ALYREF, AMD1, AMD1P2, AMDHD2, AMIGO3, AMMECR1, AMMECR1L, AMN, AMN1, AMZ2, ANAPC1, ANAPC10, ANAPC11,
ANAPC13, ANAPC16, ANAPC4, ANAPC5, ANGPT1, ANGPTL6, ANKFY1, ANKHD1, ANKLE1, ANKMY2, ANKRD10, ANKRD11, ANKRD13A, ANKRD13C, ANKRD16, ANKRD24, ANKRD26, ANKRD28, ANKRD33B, ANKRD37, ANKRD40, ANKRD49, ANKRD61, ANLN, ANO6,
ANO7, ANP32A, ANP32B, ANP32E, ANXA5, ANXA7, AP1AR, AP1M1, AP1S2, AP2A2, AP3M1, AP4M1, AP4S1, AP5Z1, APAF1, APBB1IP, APBB3, APC, APEX1, APEX2, APLF, APLP2, APPBP2, AQP1, ARAF,
ARB2A, ARF1, ARF4, ARF6, ARFGAP1, ARFGAP2, ARFIP2, ARHGAP12, ARHGAP18, ARHGAP19, ARHGAP21, ARHGAP25, ARHGAP27, ARHGAP30, ARHGAP35, ARHGAP45, ARHGDIA, ARHGDIB, ARHGDIG, ARHGEF1, ARHGEF12, ARHGEF15, ARHGEF25, ARID2, ARID4A,
ARID4B, ARID5A, ARIH1, ARIH2, ARL14EP, ARL15, ARL2, ARL2BP, ARL3, ARL4A, ARL5B, ARL6IP1, ARL6IP4, ARL6IP6, ARL8A, ARL9, ARMC1, ARMC8, ARNT, ARPC4, ARPC5, ARRB1, ARRDC2, ARRDC3, ARSA,
ARSG, ASB1, ASB6, ASCC1, ASF1A, ASF1B, ASH2L, ASIC1, ASIC3, ASIC4, ASNS, ASPM, ASPSCR1, ASRGL1, ASXL1, ASXL2, ASXL3, ATAD1, ATAD2, ATAD2B, ATAT1, ATF1, ATF2, ATF3, ATF4,
ATF5, ATF6, ATF7, ATF7IP, ATG10, ATG2A, ATG4D, ATG5, ATIC, ATL3, ATM, ATOX1, ATP11C, ATP13A1, ATP13A3, ATP1A1, ATP1B2, ATP2A2, ATP2A3, ATP2B1, ATP2C1, ATP5F1A, ATP5F1B, ATP5F1C, ATP5F1D,
ATP5F1E, ATP5IF1, ATP5MC1, ATP5MC2, ATP5MC3, ATP5MG, ATP5PB, ATP5PF, ATP5PO, ATP6AP1, ATP6AP2, ATP6V0C, ATP6V0D1, ATP6V0E1, ATP6V1A, ATP6V1B1, ATP6V1B2, ATP6V1D, ATP6V1E1, ATP6V1F, ATP6V1G2, ATP7B, ATP8A1, ATP9B, ATPSCKMT,
ATRAID, ATRNL1, ATRX, ATXN2L, ATXN3, ATXN7L3, AURKA, AURKAIP1, AURKB, AVPI1, AXIN1, AZIN1, B2M, B3GALNT2, B3GALT4, B3GALT6, B3GLCT, B3GNT2, B3GNT9, B4GALNT1, B4GALT3, B4GALT7, B9D2, BABAM2, BACC1,
BACH1, BAG3, BAG6, BAIAP2, BAMBI, BANF1, BANP, BAP1, BARD1, BAZ1A, BAZ2A, BBC3, BBIP1, BBS2, BBX, BCAS2, BCAT2, BCCIP, BCL11A, BCL2, BCL2L11, BCL2L13, BCL7B, BCLAF1, BCLAF3,
BEST3, BFAR, BHLHE40, BICD1, BID, BIRC2, BIRC3, BIRC5, BIRC6, BKGD, BLCAP, BLM, BLOC1S3, BLOC1S4, BLOC1S5, BLVRA, BMAL1, BMPR2, BNIP3, BNIP5, BOLA1, BORA, BORCS7, BPGM, BPHL,
BPIFB4, BPNT2, BPTF, BRAT1, BRCA2, BRCC3, BRD10, BRD2, BRD3, BRD4, BRD7, BRD8, BRD9, BRF1, BRI3BP, BRIP1, BRIX1, BRME1, BRMS1L, BRWD3, BSCL2, BTAF1, BTBD10, BTBD16, BTBD8,
BTBD9, BTD, BTF3, BTF3L4, BTG1, BTG2, BTG3, BTK, BTNL10P, BTNL2, BUB1B, BUB3, BUD13, BUD31, BZW2, C11orf24, C11orf58, C11orf71, C12orf43, C12orf57, C12orf60, C14orf119, C14orf93, C15orf40, C15orf61,
C16orf54, C17orf58, C18orf32, C19orf44, C19orf53, C1D, C1orf159, C1orf162, C1orf174, C1orf35, C1orf56, C1orf74, C1QBP, C21orf91, C2CD3, C2CD5, C2orf42, C2orf68, C2orf76, C5orf22, C5orf24, C5orf34, C6orf62, C7orf25, C7orf57,
C8G, C8orf76, C8orf82, C9orf40, CA1, CA2, CAB39L, CABIN1, CABYR, CACFD1, CACNB1, CACUL1, CACYBP, CAGE1, CALHM2, CALM1, CALM2, CALM3, CALR, CALR3, CALU, CAMK2N2, CAMLG, CAMSAP3, CAND1,
CANX, CAP1, CAPN10, CAPN7, CAPRIN1, CAPRIN2, CAPZA1, CARD14, CARF, CARM1, CARS2, CASP3, CASP7, CASP8, CASP9, CASS4, CAT, CATSPER2, CATSPERT, CBFA2T3, CBL, CBLL1, CBLN4, CBR1, CBR4,
CBX3, CBX5, CC2D1A, CCAR1, CCDC107, CCDC117, CCDC137, CCDC142, CCDC15, CCDC171, CCDC174, CCDC18, CCDC25, CCDC28B, CCDC47, CCDC59, CCDC6, CCDC61, CCDC62, CCDC77, CCDC78, CCDC88B, CCDC97, CCNA2, CCNB1,
CCNB1IP1, CCNB2, CCND2, CCND3, CCNDBP1, CCNF, CCNG1, CCNH, CCNI, CCNL1, CCNQP1, CCNT1, CCNT2, CCNY, CCNYL1, CCP110, CCT2, CCT3, CCT4, CCT5, CCT6A, CCT6B, CCT7, CCT8, CD151,
CD164, CD24, CD274, CD2BP2, CD300LB, CD300LD, CD44, CD46, CD47, CD48, CD55, CD68, CD81, CDAN1, CDC123, CDC14A, CDC14B, CDC20, CDC25A, CDC25B, CDC25C, CDC26, CDC37, CDC40, CDC42,
CDC42EP4, CDC42SE1, CDC45, CDC5L, CDC6, CDCA2, CDCA3, CDCA5, CDCA7L, CDCA8, CDH23, CDH24, CDIN1, CDIP1, CDK1, CDK11B, CDK12, CDK13, CDK14, CDK15, CDK16, CDK19, CDK5RAP1, CDK5RAP3, CDK6,
CDK7, CDK8, CDKL4, CDKL5, CDKN1B, CDKN2A, CDKN2AIP, CDKN2B, CDKN3, CDNF, CDPF1, CDR2, CDS2, CEBPB, CEBPE, CEBPZ, CECR2, CEL, CELA1, CENPA, CENPE, CENPH, CENPI, CENPK, CENPN,
CENPO, CENPT, CENPU, CENPW, CEP104, CEP126, CEP152, CEP164, CEP295, CEP350, CEP44, CEP55, CEP57, CEP57L1, CEP63, CEP68, CEP83, CEP85, CEP89, CEP95, CEP97, CERS2, CERS4, CERT1, CETN3,
CFAP20, CFDP1, CFL1, CFLAR, CGRRF1, CHAC2, CHCHD2, CHCHD4, CHCHD7, CHD1, CHD1L, CHD2, CHD4, CHEK2, CHKA, CHKB, CHLSN, CHML, CHMP2A, CHMP3, CHMP7, CHORDC1, CHPF2, CHRAC1, CHST12,
CHST15, CHTOP, CHUK, CIAO1, CIAO2A, CIAO2B, CIAPIN1, CIART, CIB2, CIC, CILK1, CIMAP2, CIP2A, CIPC, CIRBP, CISD2, CISD3, CIT, CITED2, CITED4, CIZ1, CKAP2L, CKLF, CKS1B, CKS2,
CLASP1, CLCN2, CLCN3, CLCN4, CLDN6, CLEC2D, CLHC1, CLIC1, CLIC4, CLINT1, CLK1, CLK2, CLK3, CLK4, CLN5, CLN8, CLPP, CLPX, CLSPN, CLSTN3, CLTA, CLTC, CLYBL, CMAS, CMC2,
CMIP, CMTM3, CMTM7, CMTR1, CNBD2, CNBP, CNFN, CNNM2, CNOT1, CNOT6L, CNOT8, CNPPD1, CNPY3, CNST, CNTROB, COA5, COA6, COASY, COG4, COG5, COIL, COMMD1, COMMD10, COMMD5, COMT,
COMTD1, COPA, COPS3, COPS7A, COPS8, COQ10A, COQ3, COQ6, COQ9, COTL1, COX10, COX11, COX14, COX15, COX17, COX18, COX20, COX4I1, COX5A, COX6B2, COX7A2, COX7B, COX7C, CPEB2, CPLANE1,
CPOX, CPPED1, CPQ, CPSF1, CPSF2, CPT1A, CPT1C, CR1L, CRACR2A, CRADD, CRAT, CRCP, CREB1, CREBRF, CREBZF, CREG1, CRIP1, CRIP2, CRK, CRPPA, CRTC1, CRTC2, CRY2, CRYGD, CSDE1,
CSE1L, CSGALNACT2, CSK, CSNK1G2, CSNK2A1, CSRNP2, CSRP1, CST3, CSTF1, CSTF2, CTBP1, CTBP2, CTBS, CTC1, CTDNEP1, CTDP1, CTDSPL, CTDSPL2, CTH, CTNNA3, CTNNB1, CTNND1, CTPS1, CTSC, CTSE,
CTSL, CTU2, CUEDC2, CUL3, CUL4A, CUL5, CUTA, CUTC, CUX1, CWC15, CWC27, CWF19L1, CWF19L2, CX3CR1, CXCL8, CXCR4, CXorf38, CYB561D2, CYB5A, CYB5B, CYB5D1, CYB5D2, CYC1, CYCS, CYP11B2,
CYP20A1, CYP2U1, CYP3A5, CYREN, CYRIA, CYSRT1, CYTH1, CZIB, D2HGDH, DAAM1, DAGLB, DALRD3, DANCR, DAND5, DAP3, DAPP1, DARS1, DAZAP2, DBF4, DBI, DBNDD2, DBNL, DBP, DCAF10, DCAF11,
DCAF12, DCAF17, DCAF6, DCAF7, DCAF8, DCC, DCK, DCLRE1A, DCP1B, DCP2, DCPS, DCTN4, DCTN6, DCUN1D5, DDAH2, DDB1, DDHD2, DDIAS, DDIT3, DDIT4, DDN, DDRGK1, DDX10, DDX17, DDX19A,
DDX21, DDX23, DDX25, DDX39A, DDX39B, DDX3X, DDX3Y, DDX42, DDX46, DDX5, DDX54, DDX55, DDX56, DDX6, DEDD2, DEF6, DEF8, DEFB128, DEGS1, DEK, DELE1, DENND10, DENND4A, DENND4B, DENND4C,
DENND6A, DENND6B, DENR, DEPDC1B, DEPTOR, DERA, DERL1, DERL2, DESI1, DESI2, DFFB, DGAT1, DGAT2, DGCR2, DGCR8, DGKE, DGKZ, DGUOK, DHCR24, DHCR7, DHFR, DHPS, DHRS11, DHRS7B, DHX9,
DIS3L, DKC1, DLEU2, DLX1, DMAC2L, DMTF1, DNAAF19, DNAH1, DNAH17, DNAJA1, DNAJA2, DNAJA3, DNAJB1, DNAJB12, DNAJB14, DNAJB2, DNAJB4, DNAJB6, DNAJB9, DNAJC1, DNAJC11, DNAJC19, DNAJC2, DNAJC21, DNAJC5,
DNAJC8, DNAJC9, DNASE1L1, DNASE1L2, DNASE2, DND1, DNM1L, DOCK2, DOCK6, DOCK9, DOHH, DOK2, DOK3, DONSON, DOP1B, DPH3, DPH5, DPH6, DPH7, DPM1, DPM3, DPP4, DPY30, DRC8, DRC9,
DRG1, DROSHA, DSCC1, DSN1, DTD1, DTD2, DTL, DTWD1, DTWD2, DTX2, DTX3L, DTYMK, DUS1L, DUS3L, DUS4L, DUSP1, DUSP10, DUSP11, DUSP2, DUSP28, DUSP5, DUSP6, DUT, DVL2, DYM,
DYNC1LI1, DYNLL1, DYRK3, DZIP3, E2F1, E2F3, E2F7, E4F1, EAF1, EAPP, EBAG9, EBP, EBPL, ECD, ECE2, ECHS1, ECI1, ECM1, ECPAS, ECT2, EDC4, EDEM3, EED, EEF1A1, EEF1AKMT2,
EEF1AKMT3, EEF1B2, EEF1E1, EEF1G, EEFSEC, EFCAB8, EFTUD2, EGFL8, EGLN2, EGLN3, EGR1, EGR2, EHD1, EHMT2, EIF1, EIF1AD, EIF1AX, EIF2A, EIF2AK1, EIF2AK3, EIF2B1, EIF2B4, EIF2S1, EIF2S2, EIF2S3,
EIF3A, EIF3B, EIF3E, EIF3H, EIF3I, EIF3J, EIF3K, EIF4A1, EIF4A2, EIF4A3, EIF4B, EIF4E, EIF4E2, EIF4EBP1, EIF4EBP2, EIF4G2, EIF4H, EIF5, EIF5A, EIF5B, EIF6, ELAC2, ELF1, ELK1, ELK4,
ELL, ELL2, ELMO3, ELMOD3, ELOVL1, ELOVL3, ELP1, ELP5, ELP6, EMC10, EMC4, EMC6, EMC7, EMC8, EMC9, EMG1, EMID1, EMILIN2, EML3, EMP3, EMSY, ENDOD1, ENDOG, ENDOV, ENGASE,
ENO1, ENO3, ENOPH1, ENPP5, ENSA, ENTPD6, ENTREP3, ENY2, EP300, EP400, EPB41, EPC1, EPM2AIP1, EPN1, EPOR, EPRS1, ERAL1, ERBIN, ERCC3, ERCC4, ERCC6, ERCC6L2, ERGIC2, ERH, ERI1,
ERLIN1, ERMAP, ERMARD, ERMP1, ERO1A, ERP29, ESCO2, ESPL1, ESPNL, ESYT1, ESYT2, ETAA1, ETF1, ETFB, ETFBKMT, ETNK1, ETS2, ETV3, ETV6, EWSR1, EXO5, EXOC7, EXOC8, EXOSC1, EXOSC4,
EXOSC6, EXOSC7, EXOSC8, EZH2, F2, FAAP100, FAAP24, FADD, FADS2, FAF1, FAHD1, FAM107B, FAM111A, FAM117A, FAM120A, FAM120AOS, FAM120C, FAM131A, FAM13B, FAM149B1, FAM161B, FAM162A, FAM168A, FAM168B, FAM174C,
FAM193A, FAM209B, FAM216A, FAM220A, FAM50A, FAM53A, FAM53C, FAM76B, FAM89B, FANCC, FANCF, FANCI, FANCL, FAR1, FARS2, FARSA, FASN, FAU, FBH1, FBXL12, FBXL14, FBXL15, FBXL17, FBXL19, FBXL22,
FBXL4, FBXL6, FBXL9P, FBXO11, FBXO22, FBXO3, FBXO30, FBXO33, FBXO47, FBXO48, FBXO5, FBXO7, FBXO8, FBXO9, FBXW11, FBXW2, FBXW4, FBXW5, FBXW7, FBXW9, FCER2, FCHO2, FCHSD1, FCHSD2, FDX2,
FDXR, FEM1A, FEM1B, FEM1C, FERMT3, FERRY3, FGD4, FGF11, FGF18, FGF19, FGFBP3, FGFR1OP2, FHIP2A, FICD, FIG4, FIS1, FKBP2, FKBP5, FKBP7, FKBP8, FLACC1, FLAD1, FLCN, FLNA, FLNB,
FLOT1, FLVCR1, FMC1, FMR1, FNBP1, FNBP4, FNTB, FOCAD, FOS, FOSL2, FOXK2, FOXRED1, FOXRED2, FPGS, FRAT1, FRAT2, FSAF1, FSCN2, FTL, FTO, FTSJ3, FUBP1, FUS, FUT8, FUT9,
FXN, FXYD6, FZR1, G2E3, G3BP1, G3BP2, GABARAP, GABARAPL1, GABPA, GABPB1, GABPB2, GADD45A, GADD45B, GADD45G, GADD45GIP1, GAK, GAL3ST1, GALE, GALNT10, GALR2, GALR3, GALT, GAMT, GANAB, GANC,
GAPDH, GAR1, GARIN5A, GARS1, GART, GAS5, GATA1, GATB, GATC, GBE1, GCAT, GCLC, GCM2, GCN1, GCSH, GDF15, GDF3, GDI1, GDI2, GDPD1, GEMIN2, GEMIN4, GEMIN6, GEN1, GET3,
GFI1B, GFM2, GFPT1, GFPT2, GGCT, GGCX, GGNBP2, GGPS1, GGTA1P, GHITM, GIN1, GIP, GIT2, GK5, GLA, GLB1L, GLG1, GLMN, GLO1, GLOD4, GLRX, GLRX5, GLS, GLUL, GMEB2,
GMNN, GMPPA, GMPPB, GMPR2, GMPS, GNA13, GNA15, GNAI3, GNB1L, GNL2, GNL3, GNMT, GNPAT, GOLGA2, GOLGA7, GOLIM4, GOLPH3L, GOT1, GP1BA, GP5, GPAM, GPATCH2L, GPATCH3, GPATCH8, GPBAR1,
GPBP1L1, GPD2, GPHN, GPN2, GPN3, GPR132, GPR146, GPR155, GPR183, GPR19, GPS2, GPT, GPX1, GPX4, GRAMD4, GRIN1, GRIN2B, GRINA, GRK4, GRPEL2, GSE1, GSK3A, GSK3B, GSPT1, GSTCD,
GSTO1, GSTP1, GTF2A1, GTF2A2, GTF2B, GTF2E1, GTF2F1, GTF2H3, GTF2H5, GTF2I, GTF3C2, GTF3C6, GTPBP2, GTPBP4, GTPBP8, GXYLT1, GYPA, GYS1, GZF1, GZMM, H1-0, H1-1, H1-2, H1-3, H1-4,
H1-5, H2AC1, H2AC11, H2AC12, H2AC13, H2AC14, H2AC15, H2AC20, H2AC21, H2AC25, H2AC4, H2AC6, H2AC7, H2AC8, H2AJ, H2AX, H2AZ1, H2BC1, H2BC11, H2BC12, H2BC13, H2BC14, H2BC15, H2BC17, H2BC21,
H2BC26, H2BC27P, H2BC3, H2BC4, H2BC6, H2BC7, H2BC8, H2BC9, H2BP2, H3-3A, H3C1, H3C10, H3C11, H3C2, H3C3, H3C4, H3C6, H3C7, H3C8, H4C1, H4C11, H4C12, H4C13, H4C14, H4C16,
H4C2, H4C3, H4C4, H4C6, H4C8, H4C9, H6PD, HACL1, HADHA, HADHB, HAGH, HAGHL, HAPSTR1, HARS1, HARS2, HAUS2, HAUS3, HAUS4, HAUS6, HAX1, HBB, HBP1, HBQ1, HCCS, HCFC1,
HCFC1R1, HCST, HDAC2, HDAC7, HDDC2, HDGF, HDHD2, HDLBP, HEATR3, HEATR5A, HEBP1, HECTD4, HELB, HELLS, HEMGN, HERC1, HERC2, HERPUD1, HERPUD2, HES6, HEXB, HEXIM1, HEXIM2, HGFAC, HGH1,
HIBCH, HIF1A, HIF3A, HIGD1A, HIKESHI, HILPDA, HINT1, HINT3, HIPK1, HIPK3, HIRA, HIRIP3, HIVEP1, HJURP, HK2, HLA-A, HLA-DMA, HM13, HMBS, HMG20A, HMGA1, HMGB1, HMGB2, HMGB3, HMGCL,
HMGCR, HMGN5, HMMR, HMOX2, HNRNPA0, HNRNPA1, HNRNPA2B1, HNRNPA3, HNRNPAB, HNRNPC, HNRNPDL, HNRNPF, HNRNPH1, HNRNPH2, HNRNPH3, HNRNPK, HNRNPL, HNRNPLL, HNRNPM, HNRNPR, HNRNPU, HNRNPUL1, HNRNPUL2, HOMER1, HOOK2,
HOXC10, HOXC9, HP1BP3, HPS1, HSCB, HSD11B1, HSD11B2, HSD17B10, HSD17B11, HSD17B12, HSD17B2, HSD17B4, HSD17B8, HSDL2, HSP90AA1, HSP90AB1, HSP90B1, HSPA13, HSPA14, HSPA2, HSPA4, HSPA5, HSPA8, HSPA9, HSPB6,
HSPB9, HSPD1, HSPE1, HSPH1, HTT, HUWE1, HYAL2, HYAL3, HYCC1, HYLS1, HYOU1, HYPK, IARS1, IBA57, IBTK, ICAM1, ICAM4, ICAM5, ICMT, ID1, ID2, IDH2, IDH3A, IDH3G, IDUA,
IER2, IER3, IER3IP1, IER5, IFI35, IFI44L, IFIH1, IFITM2, IFNAR2, IFNGR1, IFRD1, IFRD2, IFT27, IFT80, IGFBP4, IGFBP6, IGHMBP2, IK, IKBIP, IKBKE, IKZF1, IL4, IL4I1, IL9R, ILF2,
ILF3, IMMT, IMP3, IMP4, IMPA2, IMPACT, IMPDH2, INAFM1, INCENP, INF2, ING1, ING2, ING5, INKA1, INO80, INO80C, INO80E, INPP5D, INPP5F, INSIG1, INSL6, INTS12, INTS13, INTS2, INTS3,
INTS6, INTS6L, INTS7, IP6K1, IPMK, IPO5, IPO7, IPO8, IPPK, IQCC, IQCF5, IQGAP3, IRAG2, IRAK1BP1, IRAK2, IRAK4, IRF1, IRF2BP2, IRF2BPL, IRF7, IRF9, IRGM, IRS2, ISCA1, ISCA2,
ISCU, ISG15, ISG20L2, IST1, ISY1, ITCH, ITFG1, ITFG2, ITGA2B, ITGA4, ITGB1, ITM2B, ITPR1, ITPRIP, IVNS1ABP, IWS1, IZUMO1, JADE1, JADE2, JAGN1, JAK1, JAML, JARID2, JKAMP, JMJD6,
JMJD8, JPT1, JPX, JTB, JUNB, JUND, JUP, KANK2, KANSL1, KANSL2, KAT2A, KAT2B, KAT7, KAT8, KATNAL1, KATNB1, KAZALD1, KBTBD3, KBTBD4, KBTBD6, KBTBD7, KCNE2, KCNG1, KCNJ14, KCNK5,
KCNK7, KCNN4, KCNQ1OT1, KCTD9, KDM2A, KDM4A, KDM4D, KDM5A, KDM5B, KDM6A, KDM7A, KDM8, KDSR, KEAP1, KHDC4, KHDRBS1, KHK, KHSRP, KIAA1755, KICS2, KIF11, KIF16B, KIF18A, KIF20A, KIF20B,
KIF22, KIF2A, KIF2C, KIF3B, KIF9, KIFC1, KIN, KISS1R, KLC4, KLF1, KLF10, KLF11, KLF13, KLF16, KLF6, KLF7, KLHDC4, KLHDC9, KLHL11, KLHL17, KLHL18, KLHL21, KLHL24, KLHL27, KLHL28,
KLHL42, KLHL7, KMT2A, KMT2C, KMT2E, KNL1, KNSTRN, KNTC1, KPNA1, KPNA2, KPNB1, KRCC1, KRI1, KRT77, KRT9, KRTAP10-10, KRTAP10-4, KRTAP10-7, KRTAP12-2, KRTAP16-1, KRTAP3-1, KRTAP3-2, KRTAP3-3, KRTAP4-3, KRTAP4-4,
KRTAP4-9, KRTAP9-1, KRTCAP2, KSR1, KTI12, KXD1, L2HGDH, L3HYPDH, L3MBTL1, L3MBTL2, L3MBTL3, LACTB2, LAMA4, LAMP1, LAMTOR1, LAMTOR2, LAMTOR4, LANCL2, LAP3, LAPTM4A, LAPTM5, LARP7, LARS1, LAS1L, LCMT2,
LCP2, LDAH, LDB1, LDHA, LDHAL6B, LDLR, LEFTY1, LEMD2, LENG1, LENG8, LENG9, LEPROT, LETM2, LFNG, LGALS1, LGALS7, LGALS8, LGALS9, LHB, LIAS, LIG4, LIN52, LIN7B, LIN7C, LIN9,
LITAF, LMBR1L, LMLN, LMNA, LMNB1, LMNTD2, LMO7, LNPEP, LNPK, LOC100129361, LOC100130705, LOC102288414, LOC646862, LONRF1, LPCAT3, LPXN, LRIT3, LRP10, LRP8, LRRC14B, LRRC20, LRRC24, LRRC27, LRRC28, LRRC4,
LRRC40, LRRC41, LRRC45, LRRC57, LRRC75A, LRRC8B, LRSAM1, LRTOMT, LRWD1, LSM12, LSM14A, LSM7, LTA4H, LTAP1, LTC4S, LUC7L, LUC7L2, LUC7L3, LY6K, LYAR, LYL1, LYN, LYPLA2, LYRM2, LYRM4,
LYRM7, LYRM9, LYSMD1, LYSMD3, LZIC, LZTR1, LZTS2, MACIR, MAD1L1, MAD2L1, MAD2L1BP, MAEA, MAF1, MAFF, MAGEB3, MAGOH, MAK16, MALAT1, MALT1, MAML1, MAN1A1, MAN1A2, MAN1B1, MAN2B1, MAN2C1,
MANBAL, MANF, MAP1LC3B, MAP1S, MAP2K2, MAP2K3, MAP2K7, MAP3K10, MAP3K2, MAP3K7, MAP4K1, MAPDA, MAPK1, MAPK14, MAPK6, MAPKAP1, MAPKAPK5, MAPRE1, MARCHF3, MARCHF6, MARCHF7, MARCKSL1, MARK3, MARS1, MARS2,
MASTL, MAT2A, MAT2B, MATR3, MAU2, MAVS, MAX, MAZ, MBD2, MBD3, MBD3L2, MBD5, MBD6, MBLAC1, MBLAC2, MBNL1, MBOAT7, MBP, MBTPS1, MCAT, MCCC2, MCL1, MCM4, MCM5, MCM6,
MCM7, MCOLN1, MCPH1, MCTS2, MDC1, MDH2, MDK, MDN1, ME2, MED1, MED14, MED15, MED16, MED17, MED18, MED21, MED22, MED24, MED26, MED28, MED29, MED30, MED7, MEF2A, MEF2D,
MEN1, MEPCE, MESD, METAP1, METAP1D, METAP2, METRN, METTL16, METTL21A, METTL22, METTL26, MIA2, MICOS13, MIMS1, MINDY1, MINDY2, MIX23, MRNIP, MTARC2, MTRFR, MYG1, NAXE, NIBAN1, NIBAN3, NOCT,
NOP53, NOPCHAP1, ODAD3, ODR4, PABIR1, PAXX, PCLAF, PGGHG, PHAF1, PHETA2, PIMREG, PRMT2IP, PRORP, PRXL2A, PSME3IP1, PUM3, QTGAL, RACK1, RELCH, RETREG2, REX1BD, RIDA, RIMOC1, RIPOR1, RMC1,
RUMY1, SACK1E, SAXO6, SELENOH, SELENOI, SGF29, SHISAL1, SINHCAF, SIRAL2, SLC71A1, SLF2, SLX9, SNHG14, SPMAP1, SPMIP6, TAFA5, TASOR, TEDC1, TEDC2, TEKTIP1, TENT5C, TLNRD1, TMEM131L, TMEM250, TOGARAM1,
TRIR, TRMO, TSLIG2, TSLIG3B, TSPOAP1, UQCC4, UQCC6, VIRMA, VMA22, VPS26C, WASHC4, YJU2
